# forelimb digit 2 mesenchyme

Organism: Mus musculus
Source: Alliance of Genome Resources curated wild-type expression
Aspect: anatomical structure

Genes expressed here (21):
- Adam12 (ADAM metallopeptidase domain 12): (TS23, RNA in situ) PMID:21267068
- Bnip3 (BCL2/adenovirus E1B interacting protein 3): (TS23, RNA in situ) PMID:21267068
- Col2a1 (collagen, type II, alpha 1): (TS20, RNA in situ) PMID:24726282
- Col8a1 (collagen, type VIII, alpha 1): (TS23, RNA in situ) PMID:21267068
- Foxc1 (forkhead box C1): (TS23, RNA in situ) PMID:21267068
- Foxf2 (forkhead box F2): (TS20, RNA in situ) PMID:14745957
- Gli1 (GLI-Kruppel family member GLI1): (TS20, RNA in situ) PMID:9152005
- Hoxd12 (homeobox D12): (TS20, RNA in situ) PMID:11850178
- Il16 (interleukin 16): (TS23, RNA in situ) PMID:21267068
- Irx1 (Iroquois homeobox 1): (TS23, RNA in situ) PMID:21267068
- Nedd9 (neural precursor cell expressed, developmentally down-regulated gene 9): (TS23, RNA in situ) PMID:21267068
- Ntm (neurotrimin): (TS23, RNA in situ) PMID:21267068
- Podn (podocan): (TS23, RNA in situ) PMID:21267068
- Ptch1 (patched 1): (TS20, RNA in situ) PMID:9152005
- Runx3 (runt related transcription factor 3): (TS23, RNA in situ) PMID:21267068
- Sall1 (spalt like transcription factor 1): (TS21, RNA in situ) PMID:11404093
- Sec16b (SEC16 homolog B, endoplasmic reticulum export factor): (TS23, RNA in situ) PMID:21267068
- Sned1 (sushi, nidogen and EGF-like domains 1): (TS23, RNA in situ) PMID:21267068
- Trps1 (transcriptional repressor GATA binding 1): (TS23, RNA in situ) PMID:21267068
- Utrn (utrophin): (TS23, RNA in situ) PMID:21267068
- Zim1 (zinc finger, imprinted 1): (TS23, RNA in situ) PMID:21267068

Further genes annotated to more specific terms (2):
- Stc1 (stanniocalcin 1)
- Sox9 (SRY (sex determining region Y)-box 9)

Identifier: EMAPA:17434
Parent terms: is a forelimb digit mesenchyme; part of forelimb digit 2
Child terms with annotated genes: forelimb digit 2 metacarpus pre-cartilage condensation (2); forelimb digit 2 phalanx pre-cartilage condensation (2)
